microRNA set: histone H2AK119 ubiquitin ligase activity (GO:0140862)
Species: Homo sapiens
Database: miEAA, GO Annotations indirect mature

microRNAs (105):
hsa-miR-5702, hsa-miR-548ad-5p, hsa-miR-548ae-5p, hsa-miR-451b, hsa-miR-20a-5p, hsa-miR-548t-5p, hsa-miR-454-3p, hsa-miR-200c-3p, hsa-miR-548aq-5p, hsa-miR-548bb-5p, hsa-miR-186-5p, hsa-miR-548as-5p, hsa-miR-548ab, hsa-miR-519d-3p, hsa-miR-548d-5p, hsa-miR-10b-5p, hsa-miR-548aj-3p, hsa-miR-548w, hsa-miR-20b-5p, hsa-miR-548ay-5p, hsa-miR-548a-5p, hsa-miR-548o-5p, hsa-miR-548as-3p, hsa-miR-93-5p, hsa-miR-3666,
hsa-miR-106b-5p, hsa-miR-937-5p, hsa-miR-548h-3p, hsa-miR-519d-5p, hsa-miR-548h-5p, hsa-miR-520d-5p, hsa-miR-548b-5p, hsa-miR-548aq-3p, hsa-miR-548ae-3p, hsa-miR-7-2-3p, hsa-miR-548az-5p, hsa-miR-548ak, hsa-miR-548x-3p, hsa-miR-548ac, hsa-miR-4310, hsa-miR-301b-3p, hsa-miR-548c-5p, hsa-miR-183-5p, hsa-miR-495-3p, hsa-miR-548am-5p, hsa-miR-6504-5p, hsa-miR-4284, hsa-miR-6080, hsa-miR-7-1-3p, hsa-miR-200b-3p,
hsa-miR-301a-3p, hsa-miR-548n, hsa-miR-548j-5p, hsa-miR-181a-5p, hsa-miR-548au-5p, hsa-miR-545-3p, hsa-miR-548z, hsa-miR-142-3p, hsa-miR-6732-3p, hsa-miR-548bb-3p, hsa-miR-30e-3p, hsa-miR-548am-3p, hsa-miR-548y, hsa-miR-519b-3p, hsa-miR-664a-5p, hsa-miR-17-5p, hsa-miR-149-5p, hsa-miR-181b-5p, hsa-miR-4696, hsa-miR-4295, hsa-miR-548ar-5p, hsa-miR-548d-3p, hsa-miR-1179, hsa-miR-19b-3p, hsa-miR-548ah-3p,
hsa-miR-3064-5p, hsa-miR-10a-5p, hsa-miR-26b-5p, hsa-miR-519a-3p, hsa-miR-3613-3p, hsa-miR-106a-5p, hsa-miR-5688, hsa-miR-524-5p, hsa-miR-24-3p, hsa-miR-130a-3p, hsa-miR-548j-3p, hsa-miR-155-5p, hsa-miR-559, hsa-miR-548i, hsa-miR-548ap-5p, hsa-miR-7844-5p, hsa-miR-4428, hsa-miR-4255, hsa-miR-7157-5p, hsa-miR-622, hsa-miR-526b-3p, hsa-miR-519c-3p, hsa-miR-92a-3p, hsa-miR-130b-3p, hsa-miR-4794,
hsa-miR-124-3p, hsa-miR-19a-3p, hsa-miR-769-3p, hsa-miR-6888-5p, hsa-miR-4291
